# Fissured tongue

Organism: Homo sapiens
Source: DisGeNET, all sources
Class: Disease or Syndrome

Score 0.1 to 0.3 (33):
- KRT6A (keratin 6A)
- AKT1 (AKT serine/threonine kinase 1)
- GJB2 (gap junction protein beta 2)
- PIK3CA (phosphatidylinositol-4,5-bisphosphate 3-kinase catalytic subunit alpha)
- PKP1 (plakophilin 1)
- PTEN (phosphatase and tensin homolog)
- SDHB (succinate dehydrogenase complex iron sulfur subunit B)
- SDHC (succinate dehydrogenase complex subunit C)
- SDHD (succinate dehydrogenase complex subunit D)
- KDM5C (lysine demethylase 5C)
- ECEL1 (endothelin converting enzyme like 1)
- ABCC9 (ATP binding cassette subfamily C member 9)
- SEC23B (SEC23 homolog B, COPII component)
- GJB6 (gap junction protein beta 6)
- RAB3GAP1 (RAB3 GTPase activating protein catalytic subunit 1)
- RPGRIP1L (RPGRIP1 like)
- RAB3GAP2 (RAB3 GTPase activating non-catalytic protein subunit 2)
- B9D1 (B9 domain containing 1)
- WDPCP (WD repeat containing planar cell polarity effector)
- TMEM216 (transmembrane protein 216)
- MKS1 (MKS transition zone complex subunit 1)
- CEP55 (centrosomal protein 55)
- SLC39A4 (solute carrier family 39 member 4)
- RPGRIP1 (RPGR interacting protein 1)
- CC2D2A (coiled-coil and C2 domain containing 2A)
- TMEM231 (transmembrane protein 231)
- CSPP1 (centrosome and spindle pole associated protein 1)
- TCTN2 (tectonic family member 2)
- CEP290 (centrosomal protein 290)
- B9D2 (B9 domain containing 2)
- TMEM107 (transmembrane protein 107)
- TMEM67 (transmembrane protein 67)
- KLLN (killin, p53 regulated DNA replication inhibitor)

Score below 0.1, mostly text-mined (3):
HLA-C, HLA-DRB1, KRT16

UMLS: C0040412
